negative regulation of catalytic activity (GO:0043086)
Drosophila melanogaster, FlyEnrichr library GO Biological Process GeneRIF Predicted zscore

Set type: genes predicted for the term from their co-expression with genes already linked to it

Genes (39):
- SMC1 (Structural maintenance of chromosomes 1)
- Sos (Son of sevenless)
- msps (mini spindles)
- Dark (Death-associated APAF1-related killer)
- Moe (Moesin)
- POSH (Plenty of SH3s)
- Dcr-1 (Dicer-1)
- Vang (Van Gogh)
- trr (trithorax-related)
- rod (rough deal)
- pds5 (precocious dissociation of sisters 5)
- Spc105R (Spc105-related)
- Cul4 (Cullin 4)
- Klp61F (Kinesin-like protein at 61F)
- kuz (kuzbanian)
- l(2)gd1 (lethal (2) giant discs 1)
- Nup154 (Nucleoporin 154kD)
- Hem (HEM-protein)
- Sec6 (Secretory 6)
- Pi3K92E (Phosphatidylinositol 3-kinase 92E)
- emb (embargoed)
- Akt (Akt kinase)
- Src42A (Src oncogene at 42A)
- step (steppke)
- cmet (CENP-meta)
- Ge-1 (Ge-1)
- dos (daughter of sevenless)
- AGO2 (Argonaute 2)
- mld (molting defective)
- Nup214 (Nucleoporin 214kD)
- Pak3 (Pak3)
- Map205 (Microtubule-associated protein 205)
- mop (myopic)
- vimar (visceral mesodermal armadillo-repeats)
- Sym (Symplekin)
- hyd (hyperplastic discs)
- PolH (DNA polymerase eta)
- mei-41 (meiotic 41)
- cnk (connector enhancer of ksr)
